Gene list: cellular response to organic substance (GO:0071310)
Species: Caenorhabditis elegans
Database: WormEnrichr library Coexpression Predicted GO Biological Process 2018
Set type: genes predicted for the term from their co-expression with genes already linked to it

Genes (141):
aat-5, abt-2, abts-3, aex-3, aex-6, amt-3, atgp-1, avr-15, bar-1, cab-1, cal-4, camt-1, catp-7, ccb-1, ccch-1, cdk-14, cdka-1, ceh-18, cha-1, cka-2, ckk-1, ckr-2, clip-1, clp-4, cmk-1,
cpna-5, dlk-1, dop-1, dop-2, dop-5, eat-4, egl-10, egl-21, egl-44, egl-8, exc-5, exc-7, F10E7.9, F21D12.3, fbxl-1, flp-11, flp-13, flp-18, flp-3, flp-7, flp-9, gar-1, gar-2, gbb-1, gbb-2,
gid-2, glc-3, gpa-3, gpa-7, gpcp-1, hif-1, hlh-11, hlh-30, ida-1, jnk-1, jph-1, jun-1, K09E9.4, kcc-2, kcnl-2, kin-1, kin-2, kin-29, klu-2, lgc-39, lgc-50, lgc-56, lin-14, lin-18, lin-2,
lite-1, M03C11.1, madd-4, marc-5, mef-2, mgl-2, mgl-3, nca-2, ncr-1, ncx-4, nhr-3, nlp-1, nlp-14, npr-27, npr-28, olrn-1, pde-1, pde-4, pdfr-1, pept-3, plc-1, ptl-1, qui-1, rab-3, ras-1,
rbf-1, saeg-1, sbt-1, scd-2, sem-4, slo-2, snt-3, snt-4, soc-2, sod-4, sol-1, syd-1, syx-2, tax-6, tom-1, tpa-1, trk-1, trp-1, twk-17, twk-7, tyra-3, unc-10, unc-103, unc-104, unc-13,
unc-14, unc-18, unc-2, unc-36, unc-43, unc-49, unc-53, unc-58, unc-64, unc-7, unc-77, unc-79, unc-80, unc-9, vhp-1, Y92H12A.2
